# phosphoribosylanthranilate isomerase activity

Organism: Schizosaccharomyces pombe
Source: Gene Ontology annotations
Aspect: molecular function
Evidence codes: IEA electronic annotation; IMP mutant phenotype

Catalysis of the reaction: N-(5-phospho-beta-D-ribosyl)anthranilate = 1-(2-carboxyphenylamino)-1-deoxy-D-ribulose 5-phosphate.

Genes annotated directly (1):
- trp1 (anthranilate synthase component II): enables, IMP PMID:24186364; IEA

Identifier: GO:0004640
Parent terms: is a intramolecular oxidoreductase activity, interconverting aldoses and ketoses
